Kinase: LATS2 (large tumor suppressor kinase 2)
Species: Homo sapiens
Database: PTMsigDB
Category: kinase substrate sites from in vitro kinase-to-phosphosite screens

Substrates and sites (84):
- AIMP1 (aminoacyl tRNA synthetase complex interacting multifunctional protein 1): S164
- AIP (AHR interacting HSP90 co-chaperone): S43
- ALPI (alkaline phosphatase, intestinal): S111
- BCLAF1 (BCL2 associated transcription factor 1): S317
- BLVRA (biliverdin reductase A): S237
- BMPR2 (bone morphogenetic protein receptor type 2): S375
- CALD1 (caldesmon 1): S17
- CCDC88C (coiled-coil and HOOK domain protein 88C): S51
- CNOT12 (CCR4-NOT transcription complex subunit 12): S1158; S920
- CNOT2 (CCR4-NOT transcription complex subunit 2): S242
- COX4I1 (cytochrome c oxidase subunit 4I1): S72; S74
- CRK (CRK proto-oncogene, adaptor protein): S40; S41
- CTNNA1 (catenin alpha 1): S641
- CTTN (cortactin): S322
- DARS1 (aspartyl-tRNA synthetase 1): S249
- DDX27 (DEAD-box helicase 27): S79
- DLGAP5 (DLG associated protein 5): S15
- EEF1D (eukaryotic translation elongation factor 1 delta): S70
- EIF2A (eukaryotic translation initiation factor 2A): S501
- EIF3C (eukaryotic translation initiation factor 3 subunit C): S39
- FASN (fatty acid synthase): S207
- FLNA (filamin A): S1459
- G3BP1 (G3BP stress granule assembly factor 1): S67
- GANAB (glucosidase II alpha subunit): S916
- GLRX3 (glutaredoxin 3): S120
- H1-10 (H1.10 linker histone): S2
- H1-4 (H1.4 linker histone, cluster member): S55
- HERC2 (HECT and RLD domain containing E3 ubiquitin protein ligase 2): S2928; S1942
- HNRNPK (heterogeneous nuclear ribonucleoprotein K): S396
- HNRNPM (heterogeneous nuclear ribonucleoprotein M): S579
- HNRNPR (heterogeneous nuclear ribonucleoprotein R): S426
- HNRNPU (heterogeneous nuclear ribonucleoprotein U): S59; S780
- HSPA4 (heat shock protein family A (Hsp70) member 4): S76
- HSPD1 (heat shock protein family D (Hsp60) member 1): S67
- KAZN (kazrin, periplakin interacting protein): S224
- KIF5B (kinesin family member 5B): S950
- KPNA2 (karyopherin subunit alpha 2): S88
- LARP1 (La ribonucleoprotein 1, translational regulator): S550
- LATS2 (large tumor suppressor kinase 2): S1027; S576
- LMO7 (LIM domain 7): S370; S372
- MACF1 (microtubule actin crosslinking factor 1): S2956; S2364
- NCOR2 (nuclear receptor corepressor 2): S67
- NME1 (NME/NM23 nucleoside diphosphate kinase 1): S120
- NUCLEOLIN (nucleolin multifunctional protein): S580
- NUP98 (nucleoporin 98 and 96 precursor): S683
- OSBP (oxysterol binding protein): S190; S193
- PALLD (palladin, cytoskeletal associated protein): S479
- PEBP1 (phosphatidylethanolamine binding protein 1): S54
- PEX19 (peroxisomal biogenesis factor 19): S109
- PGD (phosphogluconate dehydrogenase): S116
- PGM2L1 (phosphoglucomutase 2 like 1): S175
- PLEKHA5 (pleckstrin homology domain containing A5): S363
- PLIN3 (perilipin 3): S136
- PRDX2 (peroxiredoxin 2): S112
- PROSER2 (proline and serine rich 2): S41
- PRRC2C (proline rich coiled-coil 2C): S893
- RANBP2 (RAN binding protein 2): S1140
- RBM12 (RNA binding motif protein 12): S525
- RBM39 (RNA binding motif protein 39): S314
- RPS27 (ribosomal protein S27): S11
- RPS27A (ribosomal protein S27a): S57
- RPS4X (ribosomal protein S4 X-linked): S204
- RPSA (ribosomal protein SA): S2
- SEC16A (SEC16 homolog A, endoplasmic reticulum export factor): S1149
- SERBP1 (SERPINE1 mRNA binding protein 1): S391
- SET (SET nuclear proto-oncogene): S141
- SETD2 (SET domain containing 2, histone lysine methyltransferase): S2079
- SF1 (splicing factor 1): S80
- SFPQ (splicing factor proline and glutamine rich): S283
- SMARCA4 (SWI/SNF related BAF chromatin remodeling complex subunit ATPase 4): S1349
- SND1 (staphylococcal nuclease and tudor domain containing 1): S150
- SNRPA1 (small nuclear ribonucleoprotein polypeptide A'): S212
- SNX6 (sorting nexin 6): S316
- SRPK1 (SRSF protein kinase 1): S35
- SRSF2 (serine and arginine rich splicing factor 2): S26
- SSBP1 (single stranded DNA binding protein 1): S70
- TALDO1 (transaldolase 1): S13
- TARS1 (threonyl-tRNA synthetase 1): S39
- TOP1 (DNA topoisomerase I): S10
- TTC1 (tetratricopeptide repeat domain 1): S90
- WARS1 (tryptophanyl-tRNA synthetase 1): S351
- YAP1 (Yes1 associated transcriptional regulator): S343; S109
- YBX3 (Y-box binding protein 3): S203
- ZC3HC1 (zinc finger C3HC-type containing 1): S354
